SELUMETINIB
Homo sapiens, DGIdb

Targets (33):
- ALK (ALK receptor tyrosine kinase): JAX-CKB
- ATM (ATM serine/threonine kinase): CIViC
- BRAF (B-Raf proto-oncogene, serine/threonine kinase): CGI, CIViC, ClearityFoundationBiomarkers, JAX-CKB, PharmGKB
- CIC (capicua transcriptional repressor): CIViC
- DDX43 (DEAD-box helicase 43): CIViC
- EML4 (EMAP like 4): JAX-CKB
- ERBB3 (erb-b2 receptor tyrosine kinase 3): CIViC
- FGFR1 (fibroblast growth factor receptor 1): JAX-CKB
- FGFR2 (fibroblast growth factor receptor 2): JAX-CKB
- FGFR3 (fibroblast growth factor receptor 3): JAX-CKB
- GNA11 (G protein subunit alpha 11): CGI, DoCM
- GNAQ (G protein subunit alpha q): CGI, DoCM
- HRAS (HRas proto-oncogene, GTPase): CIViC, JAX-CKB
- JAK3 (Janus kinase 3): JAX-CKB
- KRAS (KRas proto-oncogene, GTPase): inhibitor; CGI, CIViC, ClearityFoundationBiomarkers, MyCancerGenomeClinicalTrial
- MAP2K1 (mitogen-activated protein kinase kinase 1): inhibitor, modulator; CGI, CIViC, COSMIC, CancerCommons, ChEMBL, ClearityFoundationClinicalTrial, GuideToPharmacology, JAX-CKB, MyCancerGenome, MyCancerGenomeClinicalTrial, TALC, TTD
- MAP2K2 (mitogen-activated protein kinase kinase 2): inhibitor; ChEMBL, ClearityFoundationClinicalTrial, MyCancerGenome, MyCancerGenomeClinicalTrial, TTD
- MAP2K3 (mitogen-activated protein kinase kinase 3): inhibitor; MyCancerGenomeClinicalTrial
- MAP2K4 (mitogen-activated protein kinase kinase 4): inhibitor; MyCancerGenomeClinicalTrial
- MAP2K5 (mitogen-activated protein kinase kinase 5): inhibitor; MyCancerGenomeClinicalTrial
- MAP2K6 (mitogen-activated protein kinase kinase 6): inhibitor; MyCancerGenomeClinicalTrial
- MAP2K7 (mitogen-activated protein kinase kinase 7): inhibitor; MyCancerGenomeClinicalTrial
- MET (MET proto-oncogene, receptor tyrosine kinase): CIViC
- MITF (melanocyte inducing transcription factor): CIViC
- NF1 (neurofibromin 1): CGI, CIViC, ClearityFoundationBiomarkers
- NF2 (NF2, moesin-ezrin-radixin like (MERLIN) tumor suppressor): CIViC
- NRAS (NRAS proto-oncogene, GTPase): CIViC, JAX-CKB, OncoKB
- PIK3CA (phosphatidylinositol-4,5-bisphosphate 3-kinase catalytic subunit alpha): JAX-CKB
- PTEN (phosphatase and tensin homolog): JAX-CKB
- RIT1 (Ras like without CAAX 1): CIViC
- ROS1 (ROS proto-oncogene 1, receptor tyrosine kinase): JAX-CKB
- STK11 (serine/threonine kinase 11): CIViC, JAX-CKB
- TP53 (tumor protein p53): CIViC, JAX-CKB
